Organism: Drosophila melanogaster
Source: Alliance of Genome Resources disease annotations
Evidence codes: IEA electronic annotation

Associated genes (2):
- lbk (lambik): implicated via orthology, IEA based on LRIG2 (Hsa)
- CG14309 (uncharacterized protein): implicated via orthology, IEA based on Hpse2 (Mmu)

Disease: urofacial syndrome
A syndrome that is characterized by inverted facial expressions in association with a severe and early-onset form of dysfunctional urinary voiding.
Identifier: DOID:0050816
Synonyms: hydronephrosis-inverted smile; hydronephrosis with peculiar facial expression; Inverted smile and occult neuropathic bladder; inverted smile-neurogenic bladder; Ochoa syndrome; partial facial palsy with urinary abnormalities
Parent terms: is a autosomal recessive disease; is a urinary system disease; is a syndrome; is a Facies
